Gene list: Cleft lip and/or palate with mucous cysts of lower
Species: Homo sapiens
Database: Enrichr library Rare Diseases AutoRIF Gene Lists
Set type: genes associated with a disease
Resource: https://amp.pharm.mssm.edu/geneshot/

Genes (118):
ABCA4 ABR ARC ARHGAP29 AXIN2 BAD BCL3 BHMT BHMT2 BMP2 BMP4 C2 CAD CAST CBS CDH1 CHD7 CHUK CKAP4 CLPTM1 CLPTM1L COIL CPO CRISPLD2 DLX5
DMD DOLK DSP EDN1 FAS FGF10 FGF2 FGF8 FGFR1 FGFR2 FGFR3 FOXE1 GABRB3 GLI1 GLI2 GPI GREM1 GRHL3 GSR GSTT1 HP INS IRF6 JAG2 KY
MAFB MAL MARS1 MID1 MMP3 MSC MSN MSX1 MSX2 MTHFD1 MTHFR MTR MTRR MYH9 NAT1 NAT2 NECTIN1 NPL NUCLEOLIN OFD1 PALM PAX7 PAX9 PERP PHF8
POLE POR PROK2 PTCH1 PTER RAN RARA REN RFC1 RHO RIPK4 RUNX2 SATB2 SCD SELL SHH SIX3 SLC19A1 SMCP SPRY2 SRI SUMO1 TBX1 TBX22 TCN2
TERT TFAP2A TFAP2C TGFA TGFB1 TGFB3 TIMP2 TP63 TRIO UBC VAX1 VIP WNT11 WNT3 WNT3A WNT5A WNT9B ZIC2
